Organism: Xenopus tropicalis
Source: Alliance of Genome Resources disease annotations
Evidence codes: IEA electronic annotation

Associated genes (3):
- hdac3 (histone deacetylase 3): marker via orthology, IEA based on HDAC3 (Hsa)
- il18 (interleukin 18 gene 1): marker via orthology, IEA based on IL18 (Hsa)
- LOC100496716 (interleukin-18): marker via orthology, IEA based on IL18 (Hsa)

Further genes annotated to more specific terms (1):
atp8b1

Disease: intrahepatic cholestasis of pregnancy
An intrahepatic cholestasis characterized by reversible cholestasis typically occurring in the second or third trimester of pregnancy, elevated serum aminotransferases and bile acid level and resolution of symptoms by 2 to 3 weeks after delivery.
Identifier: DOID:0070227
Synonyms: cholestasis of pregnancy; familial intrahepatic cholestasis of pregnancy; familial recurrent intrahepatic cholestasis of pregnancy; gravidic intrahepatic cholestasis; ICP; obstetric cholestasis
Parent terms: is a intrahepatic cholestasis; is a Pregnancy Complications
Child terms with annotated genes: intrahepatic cholestasis of pregnancy 1 (1)
